Organism: Homo sapiens
Source: MSigDB 2026.2.Hs, GO cellular component

Members (11):
- RAD21 (RAD21 cohesin complex component)
- RAD21L1 (RAD21 cohesin complex component like 1)
- REC8 (REC8 meiotic cohesin complex component)
- SGO1 (shugoshin 1)
- SGO2 (shugoshin 2)
- SMC1A (structural maintenance of chromosomes 1A)
- SMC1B (structural maintenance of chromosomes 1B)
- SMC3 (structural maintenance of chromosomes 3)
- STAG1 (STAG1 cohesin complex component)
- STAG2 (STAG2 cohesin complex component)
- STAG3 (STAG3 cohesin complex component)

Gene set: GOCC_COHESIN_COMPLEX
cohesin complex
Exact source: GO:0008278
